# ventral oblique muscle cell

Organism: Drosophila melanogaster
Source: FlyBase phenotype annotations (phenotypic class, or the anatomical structure affected)

Any muscle cell (FBbt:00005074) that is part of some ventral oblique muscle (FBbt:00058302).

Genes whose perturbation gives this phenotype (8):
- sli (slit): sli<2> PMID:11404414; sli<2> PMID:10226006; sli<532> PMID:10226006; 2 more
- Six4 (Six4): Six4<289> PMID:16595131
- vn (vein): vn<10567> PMID:9334331
- wb (wing blister): wb<k05612> PMID:10189378; wb<HG10> PMID:10189378
- vnd (ventral nervous system defective): vnd<6> PMID:10597291
- Msp (Muscle-specific protein): Msp<1>
- spi (spitz): spi<GR883> PMID:1644292; spi<IDB7> PMID:1644292; spi<1> PMID:9570772
- htl (heartless): htl<unspecified> PMID:15075295; htl<80> (embryonic stage) PMID:9187139

Further genes annotated to more specific terms (12):
Git, insc, LanA, mir-8, Pak, Pkg21D, Poxm, pyr, rho, sd, shakB, ths

Identifier: FBbt:00000469
Parent terms: is a oblique muscle cell; is a larval internal muscle cell; part of ventral oblique muscle
Child terms with annotated genes: mesothoracic ventral oblique muscle cell (1); metathoracic ventral oblique muscle cell (1); A1-7 ventral oblique muscle cell (12); abdominal 8 ventral oblique muscle cell (1); muscle cell of ventral oblique muscle 2 (3); muscle cell of ventral oblique muscle 1 (4); muscle cell of ventral oblique muscle 3 (1)
